Organism: Homo sapiens
Source: miEAA, NPInter precursor

microRNAs (3):
hsa-mir-194-2 hsa-mir-320a hsa-mir-29c

microRNA set: NONHSAG049720
